nephrotic syndrome type 15
Rattus norvegicus, Rat Genome Database disease ontology annotations

A familial nephrotic syndrome that has material basis in homozygous or compound heterozygous mutation in the MAGI2 gene on chromosome 7q21.

Identifier: DOID:0080271
Synonyms: MAGI2-RELATED CONDITION; nephrotic syndrome 15; NPHS15
Parent terms: is a autosomal recessive disease; is a familial nephrotic syndrome
Evidence codes: ISO sequence orthology

Genes annotated directly (1):
- Magi2 (membrane associated guanylate kinase, WW and PDZ domain containing 2): ISO from OMIM; ISO from ClinVar PMID:18414213
